Organism: Mus musculus
Source: miEAA, KEGG mature

microRNAs (81):
- mmu-let-7b-5p
- mmu-let-7e-5p
- mmu-let-7i-5p
- mmu-miR-100-5p
- mmu-miR-1192
- mmu-miR-1199-5p
- mmu-miR-122-5p
- mmu-miR-124-3p
- mmu-miR-125a-5p
- mmu-miR-125b-5p
- mmu-miR-126a-5p
- mmu-miR-130b-3p
- mmu-miR-141-3p
- mmu-miR-141-5p
- mmu-miR-142a-3p
- mmu-miR-145a-5p
- mmu-miR-146a-5p
- mmu-miR-148a-3p
- mmu-miR-150-5p
- mmu-miR-15a-5p
- mmu-miR-16-5p
- mmu-miR-181b-5p
- mmu-miR-182-5p
- mmu-miR-183-5p
- mmu-miR-1927
- mmu-miR-199a-5p
- mmu-miR-19a-3p
- mmu-miR-1b-5p
- mmu-miR-200a-3p
- mmu-miR-200c-5p
- mmu-miR-201-5p
- mmu-miR-203-3p
- mmu-miR-2136
- mmu-miR-223-3p
- mmu-miR-23a-3p
- mmu-miR-23b-3p
- mmu-miR-26a-5p
- mmu-miR-27a-3p
- mmu-miR-296-3p
- mmu-miR-298-5p
- mmu-miR-29a-3p
- mmu-miR-29b-2-5p
- mmu-miR-29b-3p
- mmu-miR-301b-3p
- mmu-miR-3097-5p
- mmu-miR-31-5p
- mmu-miR-3103-3p
- mmu-miR-324-3p
- mmu-miR-329-3p
- mmu-miR-33-5p
- mmu-miR-335-3p
- mmu-miR-340-5p
- mmu-miR-3473c
- mmu-miR-34b-5p
- mmu-miR-351-5p
- mmu-miR-362-3p
- mmu-miR-377-3p
- mmu-miR-410-5p
- mmu-miR-425-5p
- mmu-miR-466b-3p
- mmu-miR-466c-3p
- mmu-miR-466d-5p
- mmu-miR-466f-3p
- mmu-miR-466i-5p
- mmu-miR-466k
- mmu-miR-466l-3p
- mmu-miR-466l-5p
- mmu-miR-466m-3p
- mmu-miR-466o-3p
- mmu-miR-466p-3p
- mmu-miR-489-3p
- mmu-miR-495-3p
- mmu-miR-539-5p
- mmu-miR-541-5p
- mmu-miR-684
- mmu-miR-687
- mmu-miR-706
- mmu-miR-96-5p
- mmu-miR-98-5p
- mmu-miR-99a-5p
- mmu-miR-99b-5p

microRNA set: Malaria
